Alcoholism
Mus musculus, miEAA, KEGG mature

microRNAs (221):
mmu-miR-669e-5p, mmu-miR-301b-3p, mmu-miR-466i-3p, mmu-miR-122-5p, mmu-miR-875-3p, mmu-miR-760-5p, mmu-miR-343, mmu-let-7b-5p, mmu-miR-496a-3p, mmu-miR-466e-5p, mmu-miR-29c-3p, mmu-miR-717, mmu-miR-30b-5p, mmu-miR-10a-5p, mmu-miR-3089-5p, mmu-miR-216b-5p, mmu-miR-1190, mmu-miR-295-3p, mmu-miR-466b-3p, mmu-miR-195a-5p, mmu-miR-706, mmu-miR-124-3p, mmu-miR-5116, mmu-miR-223-3p, mmu-miR-1264-3p,
mmu-miR-511-3p, mmu-miR-3091-3p, mmu-miR-1971, mmu-miR-3086-3p, mmu-miR-532-3p, mmu-miR-125a-5p, mmu-miR-3064-5p, mmu-miR-759, mmu-miR-431-5p, mmu-miR-541-5p, mmu-miR-3065-5p, mmu-miR-181a-5p, mmu-miR-3097-3p, mmu-miR-466f-3p, mmu-miR-136-5p, mmu-miR-297b-5p, mmu-miR-3964, mmu-miR-155-5p, mmu-miR-3082-3p, mmu-miR-292a-5p, mmu-miR-298-5p, mmu-miR-342-3p, mmu-miR-466p-5p, mmu-miR-224-5p, mmu-miR-140-5p,
mmu-miR-466e-3p, mmu-miR-145a-5p, mmu-miR-290a-5p, mmu-miR-669g, mmu-miR-3473c, mmu-miR-328-3p, mmu-let-7d-5p, mmu-miR-302a-3p, mmu-miR-451a, mmu-miR-466o-3p, mmu-miR-3100-3p, mmu-miR-30c-5p, mmu-miR-378a-3p, mmu-miR-542-3p, mmu-miR-7b-5p, mmu-miR-5101, mmu-miR-692, mmu-miR-344d-3p, mmu-miR-216a-5p, mmu-miR-129-5p, mmu-miR-2183, mmu-miR-497a-5p, mmu-miR-324-3p, mmu-miR-377-3p, mmu-miR-381-3p,
mmu-miR-667-3p, mmu-miR-3087-3p, mmu-miR-1187, mmu-miR-1198-5p, mmu-miR-296-3p, mmu-miR-363-5p, mmu-miR-339-5p, mmu-miR-124-5p, mmu-miR-208a-5p, mmu-miR-29a-3p, mmu-miR-16-5p, mmu-miR-1912-3p, mmu-miR-466p-3p, mmu-miR-669m-3p, mmu-miR-466g, mmu-miR-9-5p, mmu-miR-22-3p, mmu-miR-1907, mmu-miR-297c-5p, mmu-miR-340-5p, mmu-miR-294-3p, mmu-miR-1898, mmu-miR-1b-5p, mmu-miR-19b-3p, mmu-miR-1968-5p,
mmu-miR-466c-3p, mmu-miR-24-3p, mmu-miR-504-5p, mmu-miR-2861, mmu-miR-503-5p, mmu-miR-693-5p, mmu-miR-30e-5p, mmu-miR-129-1-3p, mmu-miR-297b-3p, mmu-miR-509-5p, mmu-miR-3079-3p, mmu-miR-125a-3p, mmu-miR-5135, mmu-miR-34b-5p, mmu-miR-669a-3p, mmu-miR-344g-3p, mmu-miR-705, mmu-miR-10b-5p, mmu-miR-680, mmu-miR-384-3p, mmu-miR-5125, mmu-miR-29b-3p, mmu-miR-199b-3p, mmu-miR-125b-5p, mmu-miR-149-5p,
mmu-miR-30d-5p, mmu-miR-1a-3p, mmu-miR-709, mmu-miR-129-2-3p, mmu-miR-3059-5p, mmu-miR-1983, mmu-miR-1195, mmu-miR-1192, mmu-miR-3470a, mmu-miR-466d-5p, mmu-miR-669a-3-3p, mmu-miR-3082-5p, mmu-miR-1896, mmu-miR-203-3p, mmu-miR-466n-3p, mmu-miR-384-5p, mmu-miR-3085-3p, mmu-miR-126a-5p, mmu-miR-199a-3p, mmu-miR-3110-5p, mmu-miR-3971, mmu-miR-1964-5p, mmu-miR-669f-3p, mmu-miR-15b-5p, mmu-miR-139-5p,
mmu-miR-412-3p, mmu-miR-291a-3p, mmu-miR-142a-3p, mmu-miR-322-5p, mmu-miR-3470b, mmu-miR-345-3p, mmu-miR-410-3p, mmu-miR-143-3p, mmu-miR-466a-3p, mmu-miR-665-3p, mmu-miR-329-3p, mmu-miR-467g, mmu-miR-362-5p, mmu-miR-3102-3p, mmu-miR-15a-5p, mmu-miR-425-5p, mmu-miR-105, mmu-miR-669o-3p, mmu-miR-3104-5p, mmu-miR-5113, mmu-miR-1958, mmu-miR-10a-3p, mmu-miR-466d-3p, mmu-miR-1941-3p, mmu-miR-362-3p,
mmu-miR-199a-5p, mmu-miR-150-5p, mmu-miR-5129-5p, mmu-miR-758-3p, mmu-miR-1933-5p, mmu-miR-546, mmu-miR-486a-5p, mmu-miR-466k, mmu-miR-876-5p, mmu-miR-574-5p, mmu-miR-302d-3p, mmu-miR-297a-5p, mmu-miR-466l-5p, mmu-miR-466i-5p, mmu-miR-1927, mmu-miR-17-5p, mmu-miR-134-5p, mmu-miR-703, mmu-miR-694, mmu-miR-302b-3p, mmu-miR-467f, mmu-miR-26a-5p, mmu-miR-27a-5p, mmu-miR-335-3p, mmu-miR-452-5p,
mmu-miR-495-3p, mmu-miR-463-3p, mmu-miR-1191a, mmu-miR-331-3p, mmu-miR-466m-3p, mmu-miR-1981-5p, mmu-miR-192-5p, mmu-miR-5127, mmu-miR-133a-3p, mmu-miR-30a-5p, mmu-miR-380-3p, mmu-miR-486b-5p, mmu-miR-466a-5p, mmu-miR-190a-5p, mmu-miR-344e-3p, mmu-miR-206-3p, mmu-miR-7a-5p, mmu-miR-466q, mmu-miR-3108-5p, mmu-miR-204-5p, mmu-miR-1199-5p
